Organism: Homo sapiens
Source: Harmonizome dataset GEO Signatures of Differentially Expressed Genes for Diseases
Set type: disease perturbation
Association: gene-disease associations by differential expression of gene following disease perturbation
Measurement: gene expression by microarray

Increased expression (300):
ME1 ABCA1 IFITM3 IBTK TM7SF3 COL1A1 PACRGL SF3B3 MED20 CCT2 SLC25A20 SLC25A39 CYBC1 CBR1 ATAD2B SSX2IP USP25 MLLT11 TENT5A MTCH2 MXI1 RPIA HEMGN NFYA DRC4
GTF2H1 PTPRO RPF2 STX7 CHMP7 NOP16 PCBP1 TAF10 SNX9 CETN2 MTM1 SLC1A4 APBB1IP UTF1 FIGNL1 MRPL33 SNX1 CENPC ZNF322 BNIP2 INTS4 BCL3 TSLIG2 GP9 POLR1B
MBTPS1 GAPDH KHDC1L ILK SART1 GOLGA4 ZKSCAN5 MPG SIX1 ROMO1 RAB31 DPM2 RXYLT1 CENPL HINT1 GBP7 TAF1B TM9SF3 SUMF1 SFXN1 AP1AR CEP350 PELI1 PRMT3 GPI
MAPRE1 ACLY CAPRIN2 AOPEP WAC TMEM37 CASP2 PSMB7 CYFIP1 ASF1A AHCY ZNF35 TXNDC9 FRYL PLAA SIN3A PELO SYF2 LYRM2 CLDN4 RPS29 ZC3HC1 FBXL5 POU2F3 RPL10A
FXN KCMF1 GRK5 CSHL1 PGRMC2 MCCC1 EIF3K RPL10 AK4 RPL13A PFKP NT5DC3 KDM3B RPP30 DPY30 KCNK7 SLCO3A1 CDC26 SELENOK CD3E LANCL2 GTF2B OSBPL11 VPS4A HDGF
SACK1H DCAF11 DHX15 AGAP1 GOLGA5 LRP10 LUC7L3 BAZ2A EXOC4 NADK DDX5 ZKSCAN3 SNRPB2 TARDBP NFS1 ACTG1 FMC1 CWC22 SLC6A15 C6orf89 FAU GATA1 UBE2V2 THOC7 RBBP6
MIPOL1 COMMD7 STARD7 PDS5B DNM2 CNBP PDCL3 PPL AP3B1 RAP2B DCTN3 PFKFB1 COL9A2 AKR1A1 ALDH3A2 WSB1 NXF1 PRKDC ATP5MF SLC66A3 UBXN6 CISD1 RMC1 PHGDH ACOT9
PTPRE USO1 SENP6 ABCC9 RBMS1 ITGAV HCCS F11R ATXN2 SMARCE1 KLHL7 CD99L2 BCL2L13 S100A10 ANAPC16 QNG1 PPIG FXR1 CSTF2T RAB14 SH3BGRL3 RABEP1 REEP5 GATA5 SDHAF1
LAMA1 WDR43 CXCL12 FANCG MRPL39 FAF1 RBM8A SPRED2 STRBP SERPINB6 P2RX7 STXBP1 PCBD1 CUL2 HPCAL4 TFPI2 SUMO3 MAX SS18 IL10 CCDC117 EIF2S2 CASP8AP2 SORBS1 FLOT1
ZSCAN12 IRF9 USP34 SPCS1 SNAPIN NOPCHAP1 GTF3C4 NPHP1 MRPL17 TCEAL9 LOX SNX6 ZNRF4 DDX25 GUK1 CDAN1 SUGT1 CRTAP BACH1 MFN1 ZFR2 ITIH1 POLR2M SNX3 GCLC
ATP5MC1 BLM CSF1R DDX19A PDE4DIP CSF3R ECH1 RDX KRT31 CBFB POLR1E COX4I1 ZNF274 CANT1 COMMD1 ERO1B GYG1 BAG2 INPP1 IKZF4 CAPZA1 LDAH FAM162A SMARCA2 RPN1
NDEL1 PRUNE1 GLYR1 CCT6A CLGN DDX51 POLR1C CLP1 PIGS CDADC1 MTX2 PPIL2 CLCNKB CNOT4 LYSMD2 POT1 KRT6B EXOSC8 COPS4 ICA1 GPX1 CYP2B6 SLC25A36 FBL TEX15

Decreased expression (300):
GFUS, MAST3, RGS16, PADI2, KIF3C, MNT, F3, KCND2, OLFM1, PRKCA, PBX1, CHCHD7, BHLHE40, KALRN, PRKCB, ACVRL1, TENM2, DGUOK, ADCYAP1, LMO2, ZBED3, PID1, COX7A2L, PHLDB1, RCSD1,
ROCK2, ADCY9, COX6A2, IPO4, VEGFB, NAPB, FADS1, RAB5IF, LSM7, ADCY2, EPN1, SYN2, ARPC5, SLC6A3, TIMM8B, ST6GALNAC2, SRM, PHB2, MERTK, ZSWIM7, TIAL1, SEC23A, STX8, TSC22D1, SUSD6,
MAPK6, ARHGAP39, FAM110A, TRIO, PRKCD, SPOCK2, TSPAN7, CS, CACNA1E, EIF6, GLG1, FJX1, ARPP19, SLC15A2, PTPRG, GTPBP4, RGS6, FKBP1A, PBX2, KIFC2, ACYP1, CHRAC1, GPR12, ADORA1, TMEM97,
GABRA2, PPP1R1A, BAG1, HOMER2, HNRNPH3, SPSB1, RGS14, ALDH2, COX7A2, WFS1, EIF4EBP2, NR4A1, MAGOH, DCTN2, AVP, MRTO4, REPIN1, GAB1, ADGRL2, ATP13A3, OR13J1, MIEN1, NHERF1, CCN2, RECQL5,
ADGRL1, AMH, RELL1, DUSP1, ZFPM1, ZNF706, NRDC, PNKP, QDPR, EGR2, PLCB1, PGAM2, HSD11B1, MYL4, MOBP, SSTR2, CMIP, RGS8, DHCR7, IGF2R, KCNK4, CD63, PGAM1, SGK1, FBXW2,
RASD1, PKN2, ATP1B2, CRCP, ZBTB46, SLC6A1, HTRA1, ADRA2C, RPS5, SLC4A4, GSTK1, TBL2, ADGRD1, HPCA, EFNB3, PDPK1, CYP51A1, HLA-DMA, HPCAL1, JAGN1, CDK5RAP3, PPM1A, KCNQ2, PSMA2, TIMELESS,
NUDT3, G3BP2, NAA40, CDH13, SLC25A25, MRPL16, NPY, HSD17B10, DBP, FEN1, CRYM, ZDHHC3, SEC14L1, SEZ6L, EBP, TARBP2, HS1BP3, CD68, SLC41A1, NHP2, TBC1D21, CHCHD5, ALDOC, PSME4, ZDHHC14,
PLXNA2, SMARCD1, GHITM, CCK, MEF2B, PARM1, KCTD17, GNAO1, RPS6KA2, SEC16A, GNMT, PPIF, DDIT3, NDRG2, RPL6, NPTX2, NAP1L1, CYC1, EFTUD2, YWHAH, USP2, LRWD1, RPS7, NRIP1, ARHGAP1,
AGT, TCF7L1, PI4KA, SCARB2, POLR2J, KCNAB2, AQP4, LDLR, SPAG7, UFD1, ANKRD33B, AMZ2, TRAPPC5, TTC7B, RBP4, KLF9, NFYB, SUDS3, ALCAM, GRIK2, PER1, CPSF4, WNT4, NDST1, KIT,
RXRG, TMEM169, NSDHL, IER2, OGDH, FOXO3, PLD2, SEC61A1, KCNJ4, PPP1R2, VIP, MAP3K1, ZNF703, MAPK14, JARID2, PIK3R2, TMEM205, KCNK2, SLC6A9, SLC23A2, P4HB, GABRA1, OXT, VPS52, PEX14,
EMD, RAMP3, KRT12, GAD1, THY1, RAP1GDS1, GPD1, NDUFS6, JKAMP, BTF3L4, UBL4A, MCAM, CBX6, CDH11, INHBA, COCH, FGF11, RASSF5, CHCHD6, ATG13, EDEM1, SAC3D1, OVGP1, ENO2, NGEF,
SPOUT1, RAB34, SCP2, SERTAD1, INTS7, GLO1, RBFOX2, CAMK4, QKI, UGCG, BLTP2, PRDX6, ATP1A2, KCNA1, ITGB7, ACTR1B, IPO11, FTH1, SRPK1, ST3GAL5, SPTLC2, PRSS1, SLC32A1, PSAPL1, ADRB1

Gene list: Huntington's Disease_CNS - Brain (MMHCC)_GSE857
Study: GSE857
Link: http://www.ncbi.nlm.nih.gov/geo/query/acc.cgi?acc=GSE857
